AEW-541
Homo sapiens, Probes & Drugs

Targets (25):
- BMPR1B (bone morphogenetic protein receptor type 1B): biochemical pActivity 5.84
- LYN (LYN proto-oncogene, Src family tyrosine kinase): biochemical pActivity 5.61
- SRC (SRC proto-oncogene, non-receptor tyrosine kinase): biochemical pActivity 5.45
- PKN3 (protein kinase N3): biochemical pActivity 7.64
- ATR (ATR checkpoint kinase): biochemical pActivity 8.3
- MAP2K1 (mitogen-activated protein kinase kinase 1): biochemical pActivity 5.48
- YES1 (YES proto-oncogene 1, Src family tyrosine kinase): biochemical pActivity 6.47
- RET (ret proto-oncogene): biochemical pActivity 4.63
- RIPK2 (receptor interacting serine/threonine kinase 2): biochemical pActivity 6.45
- IGF1R (insulin like growth factor 1 receptor): inhibitor; biochemical pActivity 5.01; cellular pActivity 7.07; drug target
- HCK (HCK proto-oncogene, Src family tyrosine kinase): biochemical pActivity 6.21
- ROCK2 (Rho associated coiled-coil containing protein kinase 2): biochemical pActivity 4.74
- ACVR1 (activin A receptor type 1): biochemical pActivity 5.92
- STK4 (serine/threonine kinase 4): biochemical pActivity 5.42
- MAP4K5 (mitogen-activated protein kinase kinase kinase kinase 5): biochemical pActivity 5.6
- LATS1 (large tumor suppressor kinase 1): biochemical pActivity 5.41
- INSR (insulin receptor): biochemical pActivity 5.39; cellular pActivity 5.64
- MAP2K2 (mitogen-activated protein kinase kinase 2): biochemical pActivity 5.24
- FECH (ferrochelatase): biochemical pActivity 5.19
- MAP2K5 (mitogen-activated protein kinase kinase 5): biochemical pActivity 6.84
- RIPK3 (receptor interacting serine/threonine kinase 3): biochemical pActivity 5.19
- COQ8A (coenzyme Q8A): biochemical pActivity 6.08
- MAP4K2 (mitogen-activated protein kinase kinase kinase kinase 2): biochemical pActivity 5.34
- CSNK1E (casein kinase 1 epsilon): biochemical pActivity 4.22
- PTK6 (protein tyrosine kinase 6): biochemical pActivity 5.71
